negative regulation by host of viral exo-alpha-sialidase activity (GO:0044869)
Homo sapiens, miEAA, GO Annotations indirect mature

microRNAs (3):
- hsa-miR-9-5p
- hsa-miR-21-5p
- hsa-miR-224-5p
